Structure: posterior arcade cell
Species: Caenorhabditis elegans
Database: WormBase anatomy annotations
Description: Interface between pharynx and hypodermis, form anterior part of the buccal cavity.
Identifier: WBbt:0005795
Parent terms: is a arcade cell
Child terms with annotated genes: arc post D (1); arc post VR (1); arc post V (1); arc post VL (1); arc post DR (1); arc post DL (1)

Genes expressed here (8):
- inx-12 (Innexin-12): WBPaper00034741 | enriched, WBPaper00061340
- let-23 (Receptor tyrosine-protein kinase let-23;receptor protein-tyrosine kinase): WBPaper00031030 | enriched, WBPaper00061340; WBPaper00065841
- ttr-33 (Transthyretin-like protein 33): WBPaper00053620
- grl-26 (Ground-like domain-containing protein): WBPaper00028754 | enriched, WBPaper00065841
- cdh-3 (Cadherin-3): WBPaper00002636 | enriched, WBPaper00065841
- inx-5 (Innexin-5): WBPaper00034741 | enriched, WBPaper00065841
- wrt-10 (WaRThog (hedgehog-like family)): WBPaper00028754
- grl-27 (Ground-like domain-containing protein): WBPaper00028754

Genes expressed here: WBPaper00034741 (4):
inx-3, inx-9, inx-11, unc-9

Genes expressed here: enriched, WBPaper00061340; WBPaper00065841 (36):
- C48B4.11 (uncharacterized protein)
- F13B6.1 (Peptidase A1 domain-containing protein)
- sptl-2 (Serine palmitoyltransferase 2)
- srlf-3 (SXP/RAL-2 family protein Ani s 5-like cation-binding domain-containing protein)
- best-1 (Bestrophin homolog 1)
- C54G4.4 (Sushi, von Willebrand factor type A, EGF and pentraxin domain-containing protein 1)
- nhr-117 (Nuclear Hormone Receptor family)
- gtr-1 (G_PROTEIN_RECEP_F1_2 domain-containing protein)
- gpx-3 (Glutathione peroxidase 3)
- pqn-35 (Prion-like-(Q/N-rich) domain-bearing protein 25)
- lagr-1 (putative ceramide synthase lagr-1)
- K06A4.7 (5.3 kDa protein)
- ZC449.5 (Proteoglycan 4)
- nas-7 (Zinc metalloproteinase nas-7)
- D1086.18 (T20D4.11-like domain-containing protein)
- Y18H1A.9 (Zinc carboxypeptidase A 1)
- ttr-27 (Transthyretin-like family protein)
- hil-7 (Histone H1)
- abf-6 (AntiBacterial Factor related)
- elo-6 (Long chain fatty acid elongase 6)
- F57G12.2 (C2H2-type domain-containing protein;Spt4 domain-containing protein)
- T23G5.3 (uncharacterized protein)
- W02F12.2 (Alkaline ceramidase)
- ZK262.2 (Fungal lipase-type domain-containing protein)
- M88.4 (PID domain-containing protein)
- npr-41 (G-protein coupled receptors family 1 profile domain-containing protein)
- nhr-201 (Nuclear Hormone Receptor family)
- tsp-16 (Tetraspanin)
- W06F12.2 (Zinc finger protein)
- lgc-27 (Neurotransmitter-gated ion-channel ligand-binding domain-containing protein)
- ZC328.3 (VASt domain-containing protein)
- T28D6.4 (Nephrocystin 3-like N-terminal domain-containing protein)
- F38H4.3 (BMERB domain-containing protein)
- cest-35.1 (Carboxylic ester hydrolase)
- H01G02.1 (Apple domain-containing protein)
- elf-1 (ETS domain-containing protein)

Genes expressed here: enriched, WBPaper00061340 (262):
aagr-1, aaim-1, abu-14, agr-1, appg-1, arrd-25, arrd-8, B0302.5, C02D5.2, C02G6.3, C05C9.1, C05D10.4, C05E11.7, C06E4.2, C06G3.3, C07A12.18, C07H4.1, C18E9.7, C32D5.7, C34F6.1, C35B1.5, C37C3.17, C47E8.9, C48B4.10, C48B4.9,
C49A1.10, C50B8.4, C50B8.6, cal-5, cdc-25.4, cdh-5, chs-2, cht-2, cht-5, cht-6, chtb-1, cky-1, cpg-19, ctg-2, cutl-13, cutl-15, cyn-17, D1046.4, D2030.12, D2096.6, dpf-1, dpf-6, dre-1, dtmk-1, dve-1,
E01G6.1, eff-1, egl-6, ets-4, exc-12, F01F1.15, F02C12.1, F09E10.6, F11E6.8, F13H10.6, F14B4.1, F14D7.12, F15E6.5, F20D6.11, F22B7.9, F25B3.2, F25H5.10, F25H5.7, F26F12.4, F30H5.3, F35H10.10, F40E10.5, F40H6.2, F47B8.2, F49E10.2,
F52E10.4, F52E4.5, F52F10.2, F53A2.1, F56C9.8, F56D2.3, F57B1.6, F58D5.2, F58E6.11, F58G1.7, F59B1.8, F59D12.2, famk-1, feh-1, fip-2, fkh-9, flp-15, fpn-1.1, gei-13, gmeb-2, gna-2, gpa-4, grl-11, grl-21, gst-5,
hir-1, hum-6, idpa-2, idpc-1, idpc-4, idpc-5, idpp-10, idpp-7, idpp-8, ifa-1, ile-1, inx-13, itm-2, K01C8.2, K02E10.6, K03A11.5, K03A11.6, K08D12.8, K10D11.7, K10D3.4, kin-1, klp-11, lat-2, lec-1, lec-4,
lev-10, lgx-1, lin-24, lin-29, lntl-1, lron-1, lron-10, lrpc-1, M153.3, M153.5, M60.6, mam-1, marg-1, mef-2, mif-4, mop-25.1, nas-15, nas-6, nep-1, nep-12, nex-1, nhr-123, nhr-125, nhr-136, nhr-146,
nhr-154, nhr-183, nhr-21, nhr-225, nhr-238, nhr-56, nhr-62, nhr-65, nmgp-1, npr-21, nspg-4, nssp-35, nssp-84, ora-1, otpl-1, pck-1, pde-4, pfn-2, phg-1, pitr-6, pkg-2, pks-1, plpr-1, pqn-13, pqn-26,
pqn-67, pqn-74, ptr-11, R02F11.1, R05H5.7, R12A1.3, R12C12.5, rege-1, rga-5, sel-7, slc-17.9, slcr-46.3, slo-2, slt-1, smex-2, sod-3, sox-2, spe-15, spig-13, spp-22, spsb-1, sptl-1, sre-51, srg-5, srh-92,
srlf-15, srlf-27, srp-6, srsx-27, srv-4, srxa-8, ssna-1, sssh-1, str-173, sup-1, syx-2, syx-5, T01B10.5, T03D8.6, T03F1.11, T03F6.10, T10H10.2, T19E7.6, T22C1.11, T24B8.4, T24C12.4, T24F1.7, T25D10.4, T25E4.1, T27E4.5,
T28C12.6, tre-5, trpa-2, tsp-13, tth-1, txt-18, ugt-57, unc-23, vpat-1, VZK822L.2, W01C9.1, W01C9.2, W04E12.9, W08E12.2, wrk-1, wsp-1, xbx-9, Y12A6A.1, Y17G7B.23, Y17G9A.4, Y18H1A.8, Y19D10B.6, Y37D8A.16, Y41C4A.12, Y41C4A.8,
Y45F10A.7, Y49A3A.4, Y64G10A.7, Y71G12B.30, Y75B7AR.1, ZC449.4, ZC455.1, ZC504.1, ZK1010.8, ZK622.4, ZK662.2, ZK813.6

Genes expressed here: enriched, WBPaper00065841 (360):
mboa-1, Y116A8B.4, F31E3.12, mua-3, Y116A8C.29, txt-8, C53B7.3, F20G2.1, R05G9R.1, T25D10.1, grl-18, R02E4.3, srlf-12, col-61, C35A11.2, M03F4.6, F49C12.7, hpo-36, ltd-1, dhs-16, F56D5.3, Y48G8AL.16, Y9D1A.2, mlt-9, T19B10.2,
cdc-50.B, cutl-8, taf-7.1, Y57E12AR.1, tat-3, F44E2.4, cyp-33E2, F38A6.8, C11H1.5, pha-4, sem-2, T06D8.10, ZK792.4, C11H1.9, unc-95, lact-7, F13B6.2, ZC190.4, R10E12.2, col-173, lpr-4, cuti-1, sdz-8, ncx-9, paqr-3,
atf-8, K02G10.15, cest-35.2, kin-9, F39D8.3, F32D8.7, vem-1, col-154, nuc-1, blmp-1, Y105E8A.13, lec-7, lpr-3, otpl-5, vamp-8, T21D12.12, C06G1.1, col-113, D1086.19, lpr-5, cutl-28, Y38H6A.5, pgp-14, far-7, F57F5.3,
col-177, ZK154.1, lpr-6, best-24, otpl-7, osta-3, F36H1.11, nhr-237, tat-2, fbxa-105, W02A2.9, Y54F10AM.6, hex-5, idpp-16, col-186, let-653, cyp-13A5, col-97, T16H12.9, F18E9.4, T16G1.2, F41C3.8, dbd-7, R03H10.2, ncr-1,
srh-77, R08A2.5, C02B8.12, lgc-21, mam-5, col-111, F33D4.6, ptr-2, col-105, cutl-24, sms-5, C01G10.5, atln-2, ZC116.1, grl-12, dex-1, dhs-5, nas-25, pqn-31, cpg-23, T17H7.7, H10E21.4, dbd-9, C09F12.2, C18D11.1,
Y48G8AL.12, ttr-28, cyp-33A1, mam-8, C52G5.2, rig-4, ant-1.2, nhr-10, C01B10.11, R10D12.7, ttr-26, fipr-2, cpn-2, cpg-18, valv-1, B0403.5, daf-6, dpy-13, srt-69, F41H10.5, spi-2, ttr-21, B0222.15, ptr-18, nadk-1,
Y60A3A.21, hpo-26, srd-5, C07E3.10, dbd-15, bus-19, nas-13, let-805, tsp-3, C49H3.16, pqn-89, col-109, Y46H3A.4, B0218.5, pqn-94, strm-1, C15F1.2, T25G12.11, C14F11.4, ptr-17, qua-1, cutl-17, F59F5.7, col-34, acn-1,
nlp-8, nhr-7, bigr-1, ptr-16, bus-24, nhr-28, W02F12.8, lon-8, sox-3, phlp-2, T08G5.2, ifc-2, lips-7, grh-1, cutl-29, col-68, abu-12, C46H11.2, mfsd-10, C54E4.4, pnc-1, lbp-5, Y41C4A.11, tag-275, igcm-1,
nhr-202, ptr-4, Y45F10D.14, svh-1, spp-13, C45B11.6, C26B9.3, bus-10, srlf-35, che-14, D1053.3, noah-2, fshr-1, C55A6.6, ram-5, nhr-53, Y73F4A.3, cutl-20, srh-207, lin-26, ptr-10, lpr-1, dbd-14, cutl-4, col-69,
C16B8.2, eat-20, gtl-2, ncx-8, hsp-43, cyp-33C5, lipl-6, B0393.5, acs-3, spe-10, C37C3.12, C05D12.7, hhat-1, crmb-1, F14F8.8, linc-109, ptr-15, ZK863.8, lips-9, bed-3, F47G9.4, abcx-1, R102.11, R08F11.4, cepr-104.2,
ceh-43, M03E7.2, C06E7.4, idpp-15, B0228.9, Y65A5A.1, col-89, W09G12.10, ptr-1, C36B7.5, best-2, T07F10.3, lim-7, acp-7, R07E5.4, his-8, C17C3.15, C34C12.6, sqt-3, Y71G12B.25, aat-1, B0564.2, aff-1, faah-1, ddr-2,
F33A8.7, F58E6.13, abch-1, nsy-4, W10C8.6, F32A5.4, pugs-4, C07E3.3, F09F9.1, col-48, agmo-1, C04A2.15, F31D4.8, sru-27, F10D11.6, gon-2, cyp-33D3, let-4, jud-4, col-14, fipr-4, Y46G5A.29, wrt-5, cest-17, ceh-30,
C01G10.4, ttr-29, cgt-3, Y32G9B.1, hsp-16.20, abu-13, C30G12.4, T26H2.10, C05D9.4, dyf-4, F56D3.1, F56B3.2, srz-44, col-174, dbd-5, spi-1, ZK84.1, txdc-12.1, cutl-21, C05D12.2, suro-1, fcmt-1, C02H6.1, col-33, F09B12.7,
grd-12, W06A11.1, F01D5.6, mab-7, grd-16, lips-3, cutl-9, K12G11.6, kin-33, dbd-8, lin-42, ttr-22, oac-46, T19A5.3, Y53F4B.27, mltn-13, mlt-8, Y73F4A.2, C04C3.14, F46G11.2, C08G9.2, cyp-13A12, atf-2, soc-1, pgp-15,
nhr-25, K03H9.3, dao-6, dpy-31, T13C2.2, H03E18.1, srlf-19, aagr-4, wrt-6, cpg-22
